Organism: Drosophila melanogaster
Source: Gene Ontology annotations
Aspect: biological process
Evidence codes: IMP mutant phenotype

Genes annotated directly (4):
- hep (hemipterous): involved in, IMP PMID:11543614
- puc (puckered): involved in, IMP PMID:11543614
- bsk (basket): involved in, IMP PMID:11543614
- Jra (Jun-related antigen): involved in, IMP PMID:11543614

GO term: chorion micropyle formation
Establishment of the micropyle, a single cone-shaped specialization of the chorion that allows sperm entry into the egg prior to fertilization.
Identifier: GO:0046844
Parent terms: is a developmental process involved in reproduction; is a anatomical structure formation involved in morphogenesis; part of egg chorion assembly
